# macrophage chemotaxis

Organism: Canis lupus familiaris
Source: Gene Ontology annotations
Aspect: biological process
Evidence codes: IBA biological aspect of ancestor; IEA electronic annotation

The movement of a macrophage in response to an external stimulus.

Genes annotated directly (6):
- CKLF (chemokine like factor): involved in, IEA
- CORO1C (coronin 1C): involved in, IEA
- CXCL17 (C-X-C motif chemokine ligand 17): involved in, IBA; IEA
- EDNRB (endothelin receptor type B): involved in, IEA
- LGALS3 (galectin 3): involved in, IBA; IEA
- TAFA4 (TAFA chemokine like family member 4): involved in, IBA; IEA

Identifier: GO:0048246
Parent terms: is a leukocyte chemotaxis; is a macrophage migration
